LRR domain binding
Homo sapiens, Gene Ontology annotations

Binding to a LRR domain (leucine rich repeats) of a protein.

Identifier: GO:0030275
Parent terms: is a protein domain specific binding
Child terms with annotated genes: leucine zipper domain binding (11)
Aspect: molecular function
Evidence codes: IEA electronic annotation; IPI physical interaction

Genes annotated directly (6):
- ROBO1 (roundabout guidance receptor 1): enables, IPI with SLIT2 PMID:17848514
- POLR2J (RNA polymerase II subunit J): enables, IPI with AATF PMID:10783144
- LRRFIP2 (LRR binding FLII interacting protein 2): enables, IPI with FLII PMID:10366446
- STK11 (serine/threonine kinase 11): enables, IEA
- ZXDC (ZXD family zinc finger C): enables, IPI with CIITA PMID:16600381
- KRAS (KRas proto-oncogene, GTPase): enables, IEA

Further genes annotated to more specific terms (11):
AATF, ATF2, ATF4, CRX, DAPK3, DDIT3, JDP2, MRTFA, NRL, PAWR, PMF1
